# RIPK4 (receptor interacting serine/threonine kinase 4)

Organism: Homo sapiens
Source: KEA3, mentha library
Content: binding partners from mentha

Interacting proteins (287):
ABCD3, ABCE1, ACLY, AFG2A, AFG2B, AFG3L2, AGK, AGPS, AIFM1, AKAP12, ALG1, AMBRA1, ARAF, ARMC5, ARMCX5, ATAD3A, ATAD3B, ATP5F1C, AURKB, BAG2, BAG5, BAG6, BIRC2, BIRC3, BTRC,
CAD, CALM3, CAND1, CCDC138, CCDC47, CCT2, CCT3, CCT8, CDC37, CDC42EP1, CDC7, CDIPT, CDK5RAP1, CDKAL1, CEP78, CHP1, CIAO2B, CKMT1B, CLN6, CLPB, CLUH, CNP, COPB1, COQ8A, COX20,
COXFA4, CSNK1A1, CSNK1D, CSNK1E, CUL1, DDX54, DHRS7B, DNAJA1, DNAJA2, DNAJA3, DNAJA4, DNAJB1, DNAJB11, DNAJB12, DNAJB14, DNAJB6, DNAJC7, DPM1, ECD, ECI2, ECT2, EDEM3, EMD, ERAL1, ERBIN,
ESS2, EXOC2, FAF2, FAR1, FARP1, FARP2, FARSA, FBXW11, FECH, FKBP5, FKBP8, FLII, GART, GBA1, GBF1, GCN1, GLA, GLG1, GPC3, GPC4, GPRASP2, GPSM3, GTF2I, GTF3C3, GTPBP6,
HADHA, HADHB, HAX1, HIF1AN, HIGD1A, HIGD2A, HNRNPK, HSP90AA1, HSP90AA4P, HSPA1A, HSPA4, HSPA4L, HSPA6, HSPA8, HSPD1, HUWE1, IKBKG, ILK, IPO4, IQGAP3, IQSEC1, IRAK1, IRS4, JAGN1, JPH1,
KANK2, KATNAL2, KLC1, KSR1, LEMD3, LPCAT1, LRBA, LRRC41, LRRC59, MADD, MAGED1, MAP7D3, MAPKAP1, MARCHF7, MDN1, METAP2, MIA3, MICOS13, MLF2, MRPL48, MT-CO2, MTHFD1, MTHFD1L, MTPAP, NAA16,
NAP1L1, NCAPD3, NDUFA10, NDUFA8, NDUFA9, NDUFB10, NDUFB4, NF2, NFXL1, NOB1, NTPCR, OSBPL8, P4HA1, PAF1, PELO, PFAS, PFKM, PHLDB3, PIK3R1, PIK3R3, PIK3R4, PISD, PJA2, PNKD, POLE,
POLR2B, POLR3B, PPP2R1A, PPP5C, PPP6C, PPP6R1, PRDX3, PRKCD, PRKCH, PRKCI, PRKDC, PRR14L, PRTG, PSMB2, PTGES3, PTOV1, PURB, RAF1, RBX1, RCC1, RFC5, RHOT2, RICTOR, RIPK4, RNF138,
RPAP3, RPLP0P6, RPLP1, RPLP2, RPS27, RPS27L, RTEL1, SAMHD1, SARS1, SCFD1, SCO1, SCO2, SDC2, SDC4, SDF4, SEC16A, SEC61B, SENP1, SERPINA7, SFXN2, SFXN4, SKP1, SLC16A1, SLC25A1, SLC25A12,
SLC25A13, SLC25A21, SLC25A22, SLC25A3, SLC25A5, SLC25A6, SLC27A4, SLC35E1, SMC1A, SMC3, SMG7, SMTN, SPAG8, SQSTM1, SRPRA, SSR4, STIP1, STK3, STUB1, TARS1, TBL2, TCF25, TECR, TFB1M, TIMM17A,
TIMM50, TMEM201, TOMM70, TRAFD1, TSC2, TUBA1B, TUBB, TUBB2A, TUBB2B, TUBB3, TUBB4A, TUBB4B, TUBB6, TUBGCP2, TUBGCP6, TYK2, UBA1, UBE2D1, UBL4A, UCHL5, UQCRC2, VPS4A, VWA8, VWC2L, WDR48,
WDR6, XIAP, XPOT, YME1L1, YWHAB, YWHAE, YWHAH, YWHAQ, YWHAZ, ZNF281, ZNF469, ZNF507
